Organism: Homo sapiens
Source: Harmonizome dataset Kinase Library Serine Threonine Kinome Atlas
Set type: kinase
Association: substrate-kinase associations from high-thorughput phosphoproteomics data
Measurement: protein phosphorylation by PSPA

Genes (100):
- BRF2 (BRF2 general transcription factor IIIB subunit)
- CBARP (CACN subunit beta associated regulatory protein)
- EPC1 (enhancer of polycomb 1)
- PPP1R1A (protein phosphatase 1 regulatory inhibitor subunit 1A)
- PPP1R1B (protein phosphatase 1 regulatory inhibitor subunit 1B)
- PPP1R18 (protein phosphatase 1 regulatory subunit 18)
- MICALL2 (MICAL like 2)
- TBX18 (T-box transcription factor 18)
- SYNPO2L (synaptopodin 2 like)
- MAP7D1 (MAP7 domain containing 1)
- IRAK3 (interleukin 1 receptor associated kinase 3)
- TTN (titin)
- KMT2B (lysine methyltransferase 2B)
- MED13 (mediator complex subunit 13)
- SPEN (spen family transcriptional repressor)
- PPP2R3A (protein phosphatase 2 regulatory subunit B''alpha)
- MKI67 (marker of proliferation Ki-67)
- GFPT1 (glutamine--fructose-6-phosphate transaminase 1)
- TRA2A (transformer 2 alpha homolog)
- TRA2B (transformer 2 beta homolog)
- DTX3L (deltex E3 ubiquitin ligase 3L)
- ANKRD34A (ankyrin repeat domain 34A)
- SIRT6 (sirtuin 6)
- MED12 (mediator complex subunit 12)
- KHNYN (KH and NYN domain containing)
- SIK1 (salt inducible kinase 1)
- FLJ22184
- CREBZF (CREB/ATF bZIP transcription factor)
- PRRT3 (proline rich transmembrane protein 3)
- NHSL1 (NHS like 1)
- GLI2 (GLI family zinc finger 2)
- PHLDB1 (pleckstrin homology like domain family B member 1)
- SYT17 (synaptotagmin 17)
- LSM11 (LSM11, U7 small nuclear RNA associated)
- ADRB1 (adrenoceptor beta 1)
- GTF2I (general transcription factor IIi)
- ZNF777 (zinc finger protein 777)
- PLEKHA4 (pleckstrin homology domain containing A4)
- CENPA (centromere protein A)
- SACK1H (scaffolding CK1 anchoring protein H)
- USP20 (ubiquitin specific peptidase 20)
- TPRN (taperin)
- COL4A2 (collagen type IV alpha 2 chain)
- CADPS (calcium dependent secretion activator)
- TANC2 (tetratricopeptide repeat, ankyrin repeat and coiled-coil containing 2)
- TBX21 (T-box transcription factor 21)
- ZZZ3 (zinc finger ZZ-type containing 3)
- INO80C (INO80 complex subunit C)
- AMPH (amphiphysin)
- HEYL (hes related family bHLH transcription factor with YRPW motif like)
- RLF (RLF zinc finger)
- LMOD2 (leiomodin 2)
- WDR4 (WDR4 tRNA N7-guanosine methyltransferase non-catalytic subunit)
- YRDC (yrdC N6-threonylcarbamoyltransferase domain containing)
- ENOX1 (ecto-NOX disulfide-thiol exchanger 1)
- ENOX2 (ecto-NOX disulfide-thiol exchanger 2)
- GATAD2A (GATA zinc finger domain containing 2A)
- SRRM1 (serine and arginine repetitive matrix 1)
- SRRM2 (serine/arginine repetitive matrix 2)
- SCAF11 (SR-related CTD associated factor 11)
- SPTBN1 (spectrin beta, non-erythrocytic 1)
- ZNF142 (zinc finger protein 142)
- CRACD (capping protein inhibiting regulator of actin dynamics)
- PTDSS2 (phosphatidylserine synthase 2)
- MAP1A (microtubule associated protein 1A)
- MAP1S (microtubule associated protein 1S)
- SHANK1 (SH3 and multiple ankyrin repeat domains 1)
- PPP1R13L (protein phosphatase 1 regulatory subunit 13 like)
- GAS2L1 (growth arrest specific 2 like 1)
- MTX1 (metaxin 1)
- UBA6 (ubiquitin like modifier activating enzyme 6)
- UBAC1 (UBA domain containing 1)
- XIRP2 (xin actin binding repeat containing 2)
- RASL11A (RAS like family 11 member A)
- MORC2 (MORC family CW-type zinc finger 2)
- CASS4 (Cas scaffold protein family member 4)
- KIF1C (kinesin family member 1C)
- C16orf54 (chromosome 16 open reading frame 54)
- METTL14 (methyltransferase 14, N6-adenosine-methyltransferase non-catalytic subunit)
- SHKBP1 (SH3KBP1 binding protein 1)
- MAP3K1 (mitogen-activated protein kinase kinase kinase 1)
- MAST2 (microtubule associated serine/threonine kinase 2)
- MAST4 (microtubule associated serine/threonine kinase family member 4)
- SSH2 (slingshot protein phosphatase 2)
- CBL (Cbl proto-oncogene)
- SCAP (SREBF chaperone)
- ASCL2 (achaete-scute family bHLH transcription factor 2)
- KIF19 (kinesin family member 19)
- SETD1A (SET domain containing 1A, histone lysine methyltransferase)
- HSF1 (heat shock transcription factor 1)
- EIF4ENIF1 (eukaryotic translation initiation factor 4E nuclear import factor 1)
- FAM53C (family with sequence similarity 53 member C)
- LOC102724428 (salt inducible kinase 1B (putative))
- ITPKB (inositol-trisphosphate 3-kinase B)
- ZNF318 (zinc finger protein 318)
- INPP5E (inositol polyphosphate-5-phosphatase E)
- MED12L (mediator complex subunit 12L)
- MAP3K21 (mitogen-activated protein kinase kinase kinase 21)
- BPTF (bromodomain PHD finger transcription factor)
- RSPH3 (radial spoke head 3)

Gene set: DYRK1A
dual-specificity tyrosine-(Y)-phosphorylation regulated kinase 1A. This gene encodes a member of the Dual-specificity tyrosine phosphorylation-regulated kinase (DYRK) family. This member contains a nuclear targeting signal sequence, a protein kinase domain, a leucine zipper motif, and a highly conservative 13-consecutive-histidine repeat. It catalyzes its autophosphorylation on serine/threonine and tyrosine residues. It may play a significant role in a signaling pathway regulating cell proliferation and may be involved in brain development. This gene is a homolog of Drosophila mnb (minibrain) gene and rat Dyrk gene. It is localized in the Down syndrome critical region of chromosome 21, and is considered to be a strong candidate gene for learning defects associated with Down syndrome. Alternative splicing of this gene generates several transcript variants differing from each other either in the 5' UTR or in the 3' coding region. These variants encode at least five different isoforms. [provided by RefSeq, Jul 2008] (NCBI Entrez Gene Database, 1859)
